HIST1H1T
Homo sapiens, miEAA, miRTarBase mature

microRNAs (10):
- hsa-miR-1276
- hsa-miR-23a-5p
- hsa-miR-23b-5p
- hsa-miR-302a-5p
- hsa-miR-3940-5p
- hsa-miR-4507
- hsa-miR-6822-3p
- hsa-miR-6839-3p
- hsa-miR-760
- hsa-miR-8057
